HOXC6 (homeobox C6)
Homo sapiens, ChEA3 tissue library, retina

Content: genes co-expressed with the factor in samples of this tissue

Co-expressed genes (300):
HOXA3, CTD-2116N17.1, HOXB6, HOXA6, RP11-810P12.1, MRPS34, NKX2-8, BRIX1, MRGBP, HOXC5, SKAP2, CYB5B, SLX1A, MRM3, MID1IP1, HES7, TRIP13, PDCD6, NKX2-1, ZNF622, HOXC8, CENPN, TMEM200B, PDF, STUM,
POLD1, SNRPB, CDT1, PRMT3, ARRDC2, SLC7A5P2, TRAF2, RECQL4, MTG2, C19orf48P, ACTG1P10, HNRNPA1P33, CSTF2, CCT5, PPAN, UBL4A, SUV39H1, TPBG, PSMA7, HOXB7, HOXC13, ZG16B, ZFHX3, MRPS26, POLR3E,
RNASEH2A, DUSP9, RUVBL2, CD70, EBNA1BP2, ANXA2R, TK1, ATG101, CKS1B, TPT1P12, NUB1, HOXD3, HOXC10, GRK6, IKBKGP1, CARD11, MYPN, OGFR, PIM3, HOXA7, ESRRA, SHMT2, RP5-867C24.1, TSR1, ABCF2,
ALDH7A1P1, RP11-438N5.2, NOP16, THOC3, LSM4, CEP72, CTB-75G16.1, RP11-512M8.5, ASB9, AP1S1, RP4-583P15.15, PUS1, AC010522.1, NSUN2, CDC20, PTCD1, LY6K, BOLA2, PLEKHH3, AC091492.2, LRFN4, MRPS24, OXCT1, IFRD2, SSTR1,
DNAJA3, CTD-2666L21.2, RPS21, C19orf33, MCM7, PLEKHF1, RRM1, RPL13P12, TIMM8A, KRT18P12, TXN, RPL18P13, FTSJ1, RNF166, RFC2, KIF2C, PRELID3B, KMT5AP1, TIMM44, AURKA, PPP1R35, CITED4, HMG20B, PRELID1, HAUS7,
BIRC5, RPL7AP34, H3C9P, MFSD12, DDX54, GTF2IRD1P1, EIF4BP6, NSUN5, KRT8P33, NOP2, RCC1, CDKN2A, CHAF1A, CCNB1, FASTKD4, RPL3P1, MCRIP2P1, ARPC5L, ZBTB45P1, TFRC, EMC8, ETV4, MICB, OSBPL5, DCUN1D5,
NNMT, TRAP1, KRT18P18, CDCA5, EFHD2, C5orf34, NCAPG2, PKP3, MRPL11, E2F4, FDPSP7, RCC1L, TNFSF9, PROCR, UTP14A, CTU1, RHOG, P2RX5, ATF1, GPATCH4, CTC-429P9.4, DKC1, TCFL5, RPS24P16, HOXA5,
KRT18P15, H2AC19, LIME1, DDX39A, ORC1, CCDC74BP1, PTTG1, RP11-470B22.1, CDC45, RPL21P4, BRD9, GAPDHP2, GAPDHP61, RP11-70F11.2, PRTN3, CCT3, HOXB3, TEKTIP1, RPL10AP1, HOXA10, NTMT1, RP5-827C21.1, DYNC2I2, RP11-325E14.5, PLK1,
PAGE1, KRT8P42, KRT18P1, KRT8P31, H2AZP1, GOLPH3, GLA, KLHDC4, BOP1, VMP1, NAT10, MYO19, MCM2, HNRNPA1P35, SDCBP2, CPS1, ITPA, SERPINH1P1, HOXA2, YDJC, HOXC11, HOXA11, MAGEB2, PTGDR2, NCAPD3,
POC1A, RP3-406C18.1, CKS2, RP11-680G24.4, TSFM, EEF1A1P30, NOC2L, WDR46, PGAM5, RP11-748H22.1, PRPS2, RPSAP65, RPS24P17, TPD52L2, EIF5AL1, MRPL36, RP1-169K13.3, HTATIP2, ALYREF, H2AX, HOXA13, HNRNPA1P50, E4F1, C11orf86, MAGEB6,
RP11-134G8.6, QPCTL, EXOSC2, MRPL16, ART1, CTD-2139B15.1, RP3-461F17.3, RPL29P12, HOXB4, EME1, CAPG, MISP, RPS19P3, WDR4, PACSIN3, RP11-176H8.3, CT83, ALPI, ARPC1B, CTA-351J1.1, AK2, HOXC9, MRPS35P3, ALPP, FCGR2A,
HOXB2, AKAP8P1, TEDC2, PRKAA1, PSCA, PA2G4P2, RP11-129B9.1, ZBTB45P2, HMGB1P24, PKN3, H4C9, ALPG, RBM14-RBM4, AC004692.5, MAGEA3, CEBPB, CPT1A, TLX3, PITX1, HOXA10-HOXA9, EIF6, IPO8P1, RP11-122G18.7, CTC-295J13.3, FGL1
